megakaryocyte development
Bos taurus, Gene Ontology annotations

The process whose specific outcome is the progression of a megakaryocyte cell over time, from its formation to the mature structure. Megakaryocyte development does not include the steps involved in committing a cell to a megakaryocyte fate. A megakaryocyte is a giant cell 50 to 100 micron in diameter, with a greatly lobulated nucleus, found in the bone marrow.

Identifier: GO:0035855
Synonyms: megakaryocyte cell development
Parent terms: is a myeloid cell development; part of megakaryocyte differentiation
Aspect: biological process
Evidence codes: IEA electronic annotation; ISS sequence or structural similarity

Genes annotated directly (2):
- KIT (KIT proto-oncogene, receptor tyrosine kinase): involved in, ISS
- MED1 (mediator complex subunit 1): involved in, ISS; IEA

Genes annotated directly: involved in, IEA (5):
- E1B863
- PIP4K2A (phosphatidylinositol-5-phosphate 4-kinase type 2 alpha)
- THPO (thrombopoietin)
- VPS33B (VPS33B late endosome and lysosome associated)
- SH2B3 (SH2B adaptor protein 3)
